megacolon
Homo sapiens, Harmonizome dataset DISEASES Text-mining Gene-Disease Association Evidence Scores

A colonic disease that is characterized by an abnormal dilation of the colon. (Human Disease Ontology, DOID_11372)

Set type: disease
Association: gene-disease associations from automated text-mining of biomedical literature
Measurement: association by text-mining

Genes (211):
RET, EDNRB, EDN3, SOX10, GDNF, ACHE, ZEB2, PHOX2B, NRTN, GFRA1, CALB2, PSPN, VIP, L1CAM, TAC1, ECE1, RASGEF1A, HOXB5, PHACTR4, ARTN, KIF26A, PAX3, PECR, NRSN1, QTMAN,
GFRA2, ELAVL3, SEMA3D, ENO2, KIFBP, MITF, SYP, NRG1, NPS, MNX1, PIGV, CALCA, RBPMS2, HOXA4, PROKR1, NPY, GAL, AEBP2, BCHE, SOCS7, APOLD1, GFRA4, DBH, CSGALNACT2, SI,
DPF3, SLC24A5, MBTPS2, PDS5A, MYO18A, TLX3, NTN3, NTF3, SRY, PIGO, PRAMEF20, B3GAT1, GFRA3, PGAP2, SVEP1, ARHGAP15, NGFR, DECR1, SNAI2, SEMA3A, INTS5, NRG3, TH, HOXA13, NCAM1,
KPTN, EDNRA, SAE1, CHAT, PDS5B, FABP7, GRB2, AMER1, ARHGEF3, EGR2, NTRK3, HMOX2, MYL6, SST, TCOF1, ASCL1, NOG, BMP4, KCNN3, CTNNAL1, MYO5A, WNT8A, ARNT2, IQGAP2, FRS2,
SLC6A20, NPAS4, WNT8B, NEFH, NLGN2, NKX2-1, SHH, KITLG, SOX8, SNRNP70, FOXF2, ELSPBP1, GRK4, C11orf40, PDLIM5, CHD3, SLC8A2, OVGP1, DTNA, BMP10, AKAP5, GRP, JAG2, GLRA1, TAS2R38,
NEFM, MYLIP, MLN, OCA2, CTSD, ATP12A, ATP4A, ALB, SEMA3C, HOXB3, PYY, TYR, TFAP2C, AKR1D1, NTS, MECP2, LAMA5, RAB38, BMPR1A, NTRK1, NES, SYN1, KYNU, PTCH1, DHRS2,
DSCAM, BBS12, TMC1, ECE2, NLGN1, SH2B1, STMN2, PEX14, CNTN6, MYOF, CNTFR, FLOT2, ABCC9, DVL3, SMURF1, IHH, BMP5, CALB1, PROK1, CHGA, TLX1, PFAS, ALDH1A2, PHOX2A, HOXD9,
SRC, MAPK10, HSF4, HAND2, VGF, NPAT, ACP2, PLEK, FOXF1, GAP43, NCOA3, WNT3A, PARD6A, NEU2, CCK, SIM2, BBS2, CCNB2, SMTN, GRB10, ANGPTL3, ADCYAP1, BMP2, LCA10, SH3BP5,
KCNMA1, CRP, NOS2, GUSB, IL1RN, IL1B, HDAC8, RAET1E, COL4A6, MUC2, HDAC2
